MP_ABNORMAL_PULMONARY_VENTILATION
Mus musculus, MSigDB 2026.2.Mm, Mammalian Phenotype Ontology

anomaly of the respiratory minute volume, or the total volume of gas per minute inspired or expired expressed in liters per minute; refers to the exchange of air between the total respiratory space and the environment

Exact source: MP:0002338

Members (52):
Trappc2 Nipal3 Muc5b Phox2b Gpsm1 Ednra Nos1 Lepr Il13 Plcb2 Ndufs4 Thpo Pnck Kcnj3 Slc5a3 Aldoc Phox2a Parp12 Cdh26 Ighmbp2 Taar6 P2rx2 Drd2 Catsper3 Chrnb2
Semg1 Nadsyn1 Nmral1 Ache Cpa3 Casp4 Spata6 Klk4 Pask Pfn4 Gpank1 Mir34a Fut8 Ndn Lta Gpr4 Egln1 Phpt1 C9orf72 Ptgdr Higd1c Crybb3 Syt17 Eps8l1 Epo
Pkdcc Pbx3
